Organism: Drosophila melanogaster
Source: Alliance of Genome Resources disease annotations
Evidence codes: IEA electronic annotation

Associated genes (9):
- CG4610 (uncharacterized protein): implicated via orthology, IEA based on MTO1 (Sce)
- Alg10 (ALG10 alpha-1,2-glucosyltransferase): implicated via orthology, IEA based on Alg10 (Mmu)
- Klc (Kinesin light chain): implicated via orthology, IEA based on Klc2 (Mmu)
- l(1)G0196 (lethal (1) G0196): implicated via orthology, IEA based on Ppip5k2 (Mmu)
- arr (arrow): implicated via orthology, IEA based on lrp5 (Dre)
- btv (beethoven): implicated, CEA (btv<1>) PMID:37808471
- CG2614 (uncharacterized protein): implicated via orthology, IEA based on METTL13 (Hsa)
- sky (skywalker): implicated via orthology, IEA based on TBC1D24 (Hsa)
- wfs1 (wolfram syndrome 1): implicated via orthology, IEA based on Wfs1 (Mmu)

Further genes annotated to more specific terms (108):
acj6, Act42A, Act57B, Act5C, Act79B, Act87E, Act88F, AIF, amos, Arp53D, aru, AsnRS-m, Bdp1, Cad87A, Cad88C, Cad99C, Cdc14, CG10283, CG1103, CG12010, CG12206, CG15130, CG15531, CG2246, CG3021,
CG31559, CG3355, CG3860, CG4301, CG4613, CG4872, CG5921, CG8197, CG8630, CG8907, CG9743, CG9747, CG9981, Cib2, ck, Clic, clos, Col4a1, Ctl2, Desat1, Desat2, dia, dos, drk, dtn,
dysc, ebi, Eph, ERR, eya, f, Fad2, Fim, fus, futsch, fwd, grh, Hml, homer, Hpr1, iav, Irk3, jar, KCNQ, kermit, Lmx1a, LysRS, Mcm2, mfr, Moe,
MRP, Myo10A, nan, Ncc69, ninaC, Nipped-A, osp, Pde1c, PMCA, PNPase, Prestin, Prps, Rbcn-3A, Ror, rut, SelR, so, spin, Spn28Dc, Spn55B, Su(Tpl), Syx1A, Tmc, Tmem43, Tmhs,
Tmtc4, VGlut, Vha55, vkg, vsg, vvl, Wbp2, zip

Disease: nonsyndromic deafness
An auditory system disease that is associated with permanent hearing loss caused by damage to structures in the inner ear and/or the middle ear, which is not associated with other signs and symptoms.
Identifier: DOID:0050563
Synonyms: isolated deafness; Nonsyndromic Hearing Impairment; Nonsyndromic Hearing Loss; nonsyndromic hearing loss and deafness; undifferentiated deafness
Parent terms: is a Deafness
Child terms with annotated genes: autosomal dominant nonsyndromic deafness (54); autosomal recessive nonsyndromic deafness (54); X-linked nonsyndromic deafness (6); drug-induced hearing loss (1); Y-linked deafness (1)
